Organism: Homo sapiens
Source: Enrichr library CM4AI U2OS Protein Localization Assemblies
Set type: subunits of a protein complex or assembly
Resource: https://cm4ai.org/

Genes (55):
- CNOT7 (CCR4-NOT transcription complex subunit 7)
- COMMD3-BMI1 (COMMD3-BMI1 readthrough)
- ZWINT (ZW10 interacting kinetochore protein)
- HMBOX1 (homeobox containing 1)
- TP53BP1 (tumor protein p53 binding protein 1)
- FBXL3 (F-box and leucine rich repeat protein 3)
- TERF2 (telomeric repeat binding factor 2)
- NHLH2 (nescient helix-loop-helix 2)
- CENPI (centromere protein I)
- CENPT (centromere protein T)
- BKGD (beta-keto-L-gulonate decarboxylase)
- YLPM1 (YLP motif containing 1)
- DCLRE1B (DNA cross-link repair 1B)
- LRRC41 (leucine rich repeat containing 41)
- DTWD2 (DTW motif tRNA-uridine aminocarboxypropyltransferase 2)
- BRCA1 (BRCA1 DNA repair associated)
- ERCC1 (ERCC excision repair 1, endonuclease non-catalytic subunit)
- TINF2 (TERF1 interacting nuclear factor 2)
- NOP10 (NOP10 ribonucleoprotein)
- NUFIP2 (nuclear FMR1 interacting protein 2)
- SH3BGRL3 (SH3 domain binding glutamate rich protein like 3)
- GEMIN5 (gem nuclear organelle associated protein 5)
- GON4L (gon-4 like)
- CENPC (centromere protein C)
- TSC22D1 (TSC22 domain family member 1)
- INTS7 (integrator complex subunit 7)
- ERCC4 (ERCC excision repair 4, endonuclease catalytic subunit)
- REPS1 (RALBP1 associated Eps domain containing 1)
- NBR1 (NBR1 autophagy cargo receptor)
- NCOA2 (nuclear receptor coactivator 2)
- PGP (phosphoglycolate phosphatase)
- PML (PML nuclear body scaffold)
- CENPB (centromere protein B)
- RAD50 (RAD50 double strand break repair protein)
- EXOC6B (exocyst complex component 6B)
- DHX35 (DEAH-box helicase 35)
- RAD51B (RAD51 paralog B)
- MED11 (mediator complex subunit 11)
- SH3BP5 (SH3 domain binding protein 5)
- DPYSL5 (dihydropyrimidinase like 5)
- NUDT19 (nudix hydrolase 19)
- NFATC1 (nuclear factor of activated T cells 1)
- RNF2 (ring finger protein 2)
- ACD (ACD shelterin complex subunit and telomerase recruitment factor)
- NEUROG1 (neurogenin 1)
- CLUH (CLUH binding protein of NUMT mRNA)
- HES6 (hes family bHLH transcription factor 6)
- GTF2B (general transcription factor IIB)
- TAPT1 (transmembrane anterior posterior transformation 1)
- SBF1 (SET binding factor 1)
- TDRD3 (tudor domain containing 3)
- PPWD1 (peptidylprolyl isomerase domain and WD repeat containing 1)
- TERF2IP (TERF2 interacting protein)
- PLXDC2 (plexin domain containing 2)
- MED7 (mediator complex subunit 7)

Set: CHROMOSOME SEGREGATION AND DNA REPAIR
